Organism: Homo sapiens
Source: Harmonizome dataset GO Biological Process Annotations 2025
Set type: biological process
Association: gene-biological process associations from curated gene annotations
Measurement: association by literature curation

Genes (19):
NELFA SUPT5H NELFE WDR82 TCERG1 LARP7 HNRNPU EAPP RECQL5 RNF8 PARP1 HEXIM1 SIRT6 ZC3H4 NELFCD VHL NELFB RNF168 SUPT4H1

Gene set: negative regulation of DNA-templated transcription, elongation
Any process that stops, prevents, or reduces the frequency, rate or extent of transcription elongation, the extension of an RNA molecule after transcription initiation and promoter clearance by the addition of ribonucleotides catalyzed by a DNA-dependent RNA polymerase. (Gene Ontology, GO_0032785)
Link: http://amigo.geneontology.org/amigo/term/GO:0032785
